# amine transport

Organism: Homo sapiens
Source: Harmonizome dataset GO Biological Process Annotations 2023
Set type: biological process
Association: gene-biological process associations from curated gene annotations
Measurement: association by literature curation

The directed movement of amines, including polyamines, organic compounds containing one or more amino groups, into, out of or within a cell, or between cells, by means of some agent such as a transporter or pore. (Gene Ontology, GO_0015837)

Genes (8):
- SLC18A1 (solute carrier family 18 member A1)
- SLC44A2 (solute carrier family 44 member 2 (CTL2 blood group))
- RHCG (Rh family C glycoprotein)
- AQP9 (aquaporin 9)
- AQP8 (aquaporin 8)
- SLC18A2 (solute carrier family 18 member A2)
- SLC22A2 (solute carrier family 22 member 2)
- SLC44A1 (solute carrier family 44 member 1)

Link: http://amigo.geneontology.org/amigo/term/GO_0015837
